# Li-Takada-Miyake syndrome

Organism: Caenorhabditis elegans
Source: Alliance of Genome Resources disease annotations
Evidence codes: IEA electronic annotation

An autosomal recessive intellectual developmental disorder characterized by prenatal-onset growth impairment, developmental delay, mild intellectual disability, speech impairment, progressive and disproportionate microcephaly or small head, facial asymmetry, congenital heart anomaly, and brain structure abnormalities that has material basis in homozygous mutation in the GON4L gene on chromosome 1q22.

Associated genes (1):
- gon-4 (GON-4-like protein): implicated via orthology, IEA based on GON4L (Hsa)

Identifier: DOID:0070801
Synonyms: GON4L-related disorder; LTMS
Parent terms: is a autosomal recessive intellectual developmental disorder; is a microcephaly; is a congenital heart disease; is a language disorder
